# RNA polymerase I complex

Organism: Bos taurus
Source: Gene Ontology annotations
Aspect: cellular component
Evidence codes: IBA biological aspect of ancestor; IEA electronic annotation

RNA polymerase I, one of three nuclear DNA-directed RNA polymerases found in all eukaryotes, is a multisubunit complex; typically it produces rRNAs. Two large subunits comprise the most conserved portion including the catalytic site and share similarity with other eukaryotic and bacterial multisubunit RNA polymerases. The remainder of the complex is composed of smaller subunits (generally ten or more), some of which are also found in RNA polymerase III and others of which are also found in RNA polymerases II and III. Although the core is competent to mediate ribonucleic acid synthesis, it requires additional factors to select the appropriate template.

Genes annotated directly (6):
- A0A3Q1LYQ0: part of, IBA
- POLR1B (RNA polymerase I subunit B): part of, IEA
- POLR1D (RNA polymerase I and III subunit D): part of, IBA
- POLR1H (RNA polymerase I subunit H): part of, IEA; IBA
- POLR2E (RNA polymerase II, I and III subunit E): part of, IEA; IBA
- POLR2F (RNA polymerase II, I and III subunit F): part of, IBA

Genes annotated directly: part of, IBA; IEA (6):
- POLR1A (RNA polymerase I subunit A)
- POLR1C (RNA polymerase I and III subunit C)
- POLR1G (RNA polymerase I subunit G)
- POLR2H (RNA polymerase II, I and III subunit H)
- POLR2K (RNA polymerase II, I and III subunit K)
- POLR2L (RNA polymerase II, I and III subunit L)

Identifier: GO:0005736
Synonyms: DNA-directed RNA polymerase I complex
Parent terms: is a DNA-directed RNA polymerase complex; is a nuclear protein-containing complex; part of nucleolus
